Organism: Homo sapiens
Source: Harmonizome dataset HuGE Navigator Gene-Phenotype Associations
Set type: phenotype
Association: gene-phenotype associations by automated GWAS curation
Measurement: genetic association by text-mining

Genes (1):
FBN1

Gene set: Ectopia Lentis
Dislocation or malposition of the crystalline lens of the eye. A partial displacement (or dislocation) of the lens is described as a subluxation of the lens, while a complete displacement is termed luxation of the lens. A complete displacement occurs if the lens is completely outside the patellar fossa of the lens, either in the anterior chamber, in the vitreous, or directly on the retina. If the lens is partially displaced but still contained within the lens space, then it is termed subluxation. (Human Phenotype Ontology, HP_0001083)
